Disease: frontotemporal dementia and/or amyotrophic lateral sclerosis 2
Species: Xenopus tropicalis
Database: Alliance of Genome Resources disease annotations
Description: An amyotrophic lateral sclerosis that has material basis in mutation in the CHCHD10 gene on chromosome 22. It is characterized by adult onset of either frontotemporal dementia and/or amyotrophic lateral sclerosis.
Identifier: DOID:0060214
Synonyms: FTDALS2
Parent terms: is a Frontotemporal Dementia and/or Amyotrophic Lateral Sclerosis
Evidence codes: IEA electronic annotation

Associated genes (2):
- chchd10 (coiled-coil-helix-coiled-coil-helix domain containing 10): implicated via orthology, IEA based on CHCHD10 (Hsa), Chchd2 (Dme), MIX17 (Sce)
- chchd2 (coiled-coil-helix-coiled-coil-helix domain-containing 2): implicated via orthology, IEA based on CHCHD2 (Hsa), Chchd2 (Dme), MIX17 (Sce)
